# NCI-H526

Organism: Homo sapiens
Source: Harmonizome dataset COSMIC Cell Line Gene CNV Profiles
Set type: cell line
Association: gene-cell line associations by copy number variation of gene across cell lines
Measurement: copy number variation by microarray

Human small cell lung cancer cell line; established from a 55 years old caucasian male. (BRENDA Tissue and Enzyme Source Ontology, BTO_0005366)

High copy number (8):
AHI1 MYB NBAS DDX1 MYCN MYCNOS EMB SNORA40

Low copy number (3):
- WWOX (WW domain containing oxidoreductase)
- FAM86DP (family with sequence similarity 86 member D, pseudogene)
- ALG1L2 (ALG1 chitobiosyldiphosphodolichol beta-mannosyltransferase like 2)
